Organism: Candida tropicalis MYA-3404
Source: Gene Ontology annotations
Aspect: cellular component
Evidence codes: IEA electronic annotation

Genes annotated directly (3):
- CTRG_00325: part of, IEA
- CTRG_04417: part of, IEA
- CTRG_04765: part of, IEA

Further genes annotated to more specific terms (1):
RRP6

GO term: exosome (RNase complex)
A ribonuclease complex that has 3-prime to 5-prime exoribonuclease activity and possibly endoribonuclease activity, producing 5-prime-phosphomonoesters. Participates in a multitude of cellular RNA processing and degradation events preventing nuclear export and/or translation of aberrant RNAs. Restricted to processing linear and circular single-stranded RNAs (ssRNA) only. RNAs with complex secondary structures may have to be unwound or pre-processed by co-factors prior to entering the complex, esp if the 3-prime end is structured.
Identifier: GO:0000178
Synonyms: exosome (ribonucleasease complex); exosome multienzyme ribonuclease complex
Parent terms: is a exoribonuclease complex; part of intracellular anatomical structure
Child terms with annotated genes: nuclear exosome (RNase complex) (1)
